microRNA set: NONMMUG011802
Species: Mus musculus
Database: miEAA, NPInter mature

microRNAs (4):
- mmu-miR-142a-3p
- mmu-miR-22-3p
- mmu-miR-320-3p
- mmu-miR-615-3p
